Organism: Homo sapiens
Source: Harmonizome dataset HMDB Metabolites of Enzymes
Set type: metabolite
Association: protein-metabolite associations by manual literature curation
Measurement: association by literature curation

Genes (72):
- PLD4 (phospholipase D family member 4)
- ATP8B1 (ATPase phospholipid transporting 8B1)
- SCGB1A1 (secretoglobin family 1A member 1)
- PITPNM2 (phosphatidylinositol transfer protein membrane associated 2)
- PLA2G4E (phospholipase A2 group IVE)
- PLSCR1 (phospholipid scramblase 1)
- PLA2G4D (phospholipase A2 group IVD)
- PLSCR2 (phospholipid scramblase 2)
- PLA2G2E (phospholipase A2 group IIE)
- PCYT1A (phosphate cytidylyltransferase 1A, choline)
- PEBP1 (phosphatidylethanolamine binding protein 1)
- PLA2G2D (phospholipase A2 group IID)
- PNPLA6 (patatin like domain 6, lysophospholipase)
- ABCB4 (ATP binding cassette subfamily B member 4)
- PLCD3 (phospholipase C delta 3)
- LPCAT2 (lysophosphatidylcholine acyltransferase 2)
- PLD1 (phospholipase D1)
- ATP8B3 (ATPase phospholipid transporting 8B3)
- CHPT1 (choline phosphotransferase 1)
- PTDSS1 (phosphatidylserine synthase 1)
- PITPNA (phosphatidylinositol transfer protein alpha)
- PITPNM1 (phosphatidylinositol transfer protein membrane associated 1)
- PLD2 (phospholipase D2)
- CHKA (choline kinase alpha)
- PEBP4 (phosphatidylethanolamine binding protein 4)
- ATP11B (ATPase phospholipid transporting 11B (putative))
- SGMS1 (sphingomyelin synthase 1)
- PLA2G3 (phospholipase A2 group III)
- PLSCR5 (phospholipid scramblase family member 5)
- ATP11C (ATPase phospholipid transporting 11C (ATP11C blood group))
- PLD3 (phospholipase D family member 3)
- ATP10A (ATPase phospholipid transporting 10A (putative))
- PLA2G4A (phospholipase A2 group IVA)
- ATP10B (ATPase phospholipid transporting 10B (putative))
- PLSCR3 (phospholipid scramblase 3)
- LPCAT3 (lysophosphatidylcholine acyltransferase 3)
- PLSCR4 (phospholipid scramblase 4)
- PLA2G4F (phospholipase A2 group IVF)
- PLA2G4C (phospholipase A2 group IVC)
- PITPNB (phosphatidylinositol transfer protein beta)
- APOA5 (apolipoprotein A5)
- PITPNM3 (PITPNM family member 3)
- ATP8A1 (ATPase phospholipid transporting 8A1)
- MOGAT2 (monoacylglycerol O-acyltransferase 2)
- PLA2G2F (phospholipase A2 group IIF)
- CEPT1 (choline/ethanolamine phosphotransferase 1)
- PLA2G6 (phospholipase A2 group VI)
- ARFGAP1 (ARF GTPase activating protein 1)
- PLA2G1B (phospholipase A2 group IB)
- PLA2G5 (phospholipase A2 group V)
- PLA2G2A (phospholipase A2 group IIA)
- PLA2G12A (phospholipase A2 group XIIA)
- SGMS2 (sphingomyelin synthase 2)
- LCAT (lecithin-cholesterol acyltransferase)
- PLTP (phospholipid transfer protein)
- LPCAT1 (lysophosphatidylcholine acyltransferase 1)
- PCYT1B (phosphate cytidylyltransferase 1B, choline)
- PCTP (phosphatidylcholine transfer protein)
- PLA2G2C (phospholipase A2 group IIC)
- LRAT (lecithin retinol acyltransferase)
- ATP8B4 (ATPase phospholipid transporting 8B4 (putative))
- ATP11A (ATPase phospholipid transporting 11A)
- ATP8B2 (ATPase phospholipid transporting 8B2)
- PLB1 (phospholipase B1)
- ATP9A (ATPase phospholipid transporting 9A)
- PLA2G4B (phospholipase A2 group IVB)
- PEMT (phosphatidylethanolamine N-methyltransferase)
- ATP8A2 (ATPase phospholipid transporting 8A2)
- ATP10D (ATPase phospholipid transporting 10D (putative))
- PLA2G10 (phospholipase A2 group X)
- PLD6 (phospholipase D family member 6)
- BDH1 (3-hydroxybutyrate dehydrogenase 1)

Gene set: PC(20:3(8Z,11Z,14Z)/20:1(11Z))
Link: http://www.hmdb.ca/metabolites/HMDB11201
